Gene set: mibolerone
Species: Homo sapiens
Database: Harmonizome dataset CTD Gene-Chemical Interactions
Description: An androgen that is nalandrone carrying two methyl substituents at positions 7alpha and 17. (Chemical Entities of Biological Interest Ontology, CHEBI_34849)
Link: http://ctdbase.org/detail.go?type=chem&acc=C100075
Set type: chemical
Association: gene-chemical associations by manual literature curation
Measurement: association by literature curation

Genes (7):
- SP1 (Sp1 transcription factor)
- ADI1 (acireductone dioxygenase 1)
- EGF (epidermal growth factor)
- SLC5A5 (solute carrier family 5 member 5)
- KLK2 (kallikrein related peptidase 2)
- KLK3 (kallikrein related peptidase 3)
- AR (androgen receptor)
